Organism: Homo sapiens
Source: miEAA, GO Annotations mature

microRNAs (1):
hsa-miR-21-5p

microRNA set: epithelial to mesenchymal transition involved in cardiac fibroblast development (GO:0060940)
